Organism: Homo sapiens
Source: Harmonizome dataset GO Biological Process Annotations 2023
Set type: biological process
Association: gene-biological process associations from curated gene annotations
Measurement: association by literature curation

Genes (54):
ABI1 ABI2 AIF1 ANG ARHGAP6 AVIL CAPG CATIP CFL1 CFL2 COBL CORO7 DIAPH1 DIAPH2 DIAPH3 DSTN ENAH EVL FAM107A FHDC1 FLII GAS7 GHRL GHSR GSN
INF2 JAK2 MICAL1 MICAL2 MICAL3 MICALL2 MSRB1 MSRB2 PREX1 PSTPIP1 PSTPIP2 RAC1 SCIN SPIRE1 SPIRE2 SVIL TTC17 TWF1 TWF2 VIL1 VILL WAS WASF1 WASF3 WASHC3
WASHC5 WASL WDR1 WIPF1

Gene list: actin polymerization or depolymerization
Assembly or disassembly of actin filaments by the addition or removal of actin monomers from a filament. (Gene Ontology, GO_0008154)
Link: http://amigo.geneontology.org/amigo/term/GO_0008154
